PMC5953011 F1
Homo sapiens, Enrichr library PFOCR Pathways 2023

Study: PMC5953011
Set type: genes read from a pathway figure of a published paper
Resource: https://pfocr.wikipathways.org/

Genes (10):
WNT9B, DYRK1A, SHANK3, TBL1X, CAT, WNT2, WNT1, APC, WNT3, CHD8
